# carbohydrate transport

Organism: Xenopus laevis
Source: Gene Ontology annotations
Aspect: biological process
Evidence codes: IEA electronic annotation

The directed movement of carbohydrate into, out of or within a cell, or between cells, by means of some agent such as a transporter or pore. Carbohydrates are a group of organic compounds based of the general formula Cx(H2O)y.

Genes annotated directly: acts upstream of or within, IEA (5):
- mfsd2a.L (major facilitator superfamily domain containing 2A L homeolog)
- mfsd12.S (major facilitator superfamily domain containing 12 S homeolog)
- mfsd2b.L (major facilitator superfamily domain-containing protein 2b L homeolog)
- mfsd12.L (major facilitator superfamily domain containing 12 L homeolog)
- mfsd2a.S (major facilitator superfamily domain containing 2A S homeolog)

Further genes annotated to more specific terms (6):
slc2a12.L, slc2a7.L, slc45a1.L, slc5a2.L, slc60a2.S, tmem144.L

Identifier: GO:0008643
Parent terms: is a transport
Child terms with annotated genes: carbohydrate transmembrane transport (6)
